Organism: Homo sapiens
Source: Enrichr library Orphanet Augmented 2021
Set type: genes associated with a disease
Resource: http://www.orphadata.org/

Genes (105):
- YAP1 (Yes1 associated transcriptional regulator)
- PCDH7 (protocadherin 7)
- NFIB (nuclear factor I B)
- LAMB1 (laminin subunit beta 1)
- DDR2 (discoidin domain receptor tyrosine kinase 2)
- RASAL2 (RAS protein activator like 2)
- TLN2 (talin 2)
- TJP1 (tight junction protein 1)
- RASSF8 (Ras association domain family member 8)
- FSTL1 (follistatin like 1)
- NAV2 (neuron navigator 2)
- UACA (uveal autoantigen with coiled-coil domains and ankyrin repeats)
- PMP22 (peripheral myelin protein 22)
- LAMC1 (laminin subunit gamma 1)
- TMEM47 (transmembrane protein 47)
- NCKAP1 (NCK associated protein 1)
- ANTXR1 (ANTXR cell adhesion molecule 1)
- PRICKLE2 (prickle planar cell polarity protein 2)
- HSPB8 (heat shock protein family B (small) member 8)
- HTRA1 (HtrA serine peptidase 1)
- DDAH1 (dimethylarginine dimethylaminohydrolase 1)
- MITF (melanocyte inducing transcription factor)
- RBFOX2 (RNA binding fox-1 homolog 2)
- FKBP9 (FKBP prolyl isomerase 9)
- EDNRA (endothelin receptor type A)
- KITLG (KIT ligand)
- FN1 (fibronectin 1)
- EDNRB (endothelin receptor type B)
- ANGPTL2 (angiopoietin like 2)
- TRIM2 (tripartite motif containing 2)
- TNC (tenascin C)
- LIMCH1 (LIM and calponin homology domains 1)
- SMARCA1 (SNF2 related chromatin remodeling ATPase 1)
- LIFR (LIF receptor subunit alpha)
- DOCK1 (dedicator of cytokinesis 1)
- PLS3 (plastin 3)
- GPRC5B (G protein-coupled receptor class C group 5 member B)
- SLIT2 (slit guidance ligand 2)
- SPRED1 (sprouty related EVH1 domain containing 1)
- FIGN (fidgetin, microtubule severing factor)
- ADGRL2 (adhesion G protein-coupled receptor L2)
- GNG12 (G protein subunit gamma 12)
- SEMA6D (semaphorin 6D)
- AMOTL2 (angiomotin like 2)
- DENND2B (DENN domain containing 2B)
- LRP4 (LDL receptor related protein 4)
- PDZRN3 (PDZ domain containing ring finger 3)
- MMP2 (matrix metallopeptidase 2)
- FBXL7 (F-box and leucine rich repeat protein 7)
- CALD1 (caldesmon 1)
- CRYAB (crystallin alpha B)
- SRPX (sushi repeat containing protein X-linked)
- PRKG1 (protein kinase cGMP-dependent 1)
- IGFBP5 (insulin like growth factor binding protein 5)
- GLI3 (GLI family zinc finger 3)
- COL4A2 (collagen type IV alpha 2 chain)
- PTPRG (protein tyrosine phosphatase receptor type G)
- PARD3B (par-3 family cell polarity regulator beta)
- SOX10 (SRY-box transcription factor 10)
- EGFR (epidermal growth factor receptor)
- CCN2 (cellular communication network factor 2)
- EDIL3 (EGF like and discoidin domains 3)
- FAT4 (FAT atypical cadherin 4)
- CDC42BPA (CDC42 binding protein kinase alpha)
- SNAI2 (snail family transcriptional repressor 2)
- PLSCR4 (phospholipid scramblase 4)
- SH3D19 (SH3 domain containing 19)
- PALLD (palladin, cytoskeletal associated protein)
- SEPTIN10 (septin 10)
- FERMT2 (FERM domain containing kindlin 2)
- PTPN21 (protein tyrosine phosphatase non-receptor type 21)
- HSPA12A (heat shock protein family A (Hsp70) member 12A)
- LHFPL6 (LHFPL tetraspan subfamily member 6)
- CAP2 (cyclase associated actin cytoskeleton regulatory protein 2)
- PHLDB1 (pleckstrin homology like domain family B member 1)
- TANC1 (tetratricopeptide repeat, ankyrin repeat and coiled-coil containing 1)
- COL12A1 (collagen type XII alpha 1 chain)
- GJA1 (gap junction protein alpha 1)
- CSPG4 (chondroitin sulfate proteoglycan 4)
- EPB41L1 (erythrocyte membrane protein band 4.1 like 1)
- SASH1 (SAM and SH3 domain containing 1)
- WWTR1 (WW domain containing transcription regulator 1)
- LAMB2 (laminin subunit beta 2)
- COL4A1 (collagen type IV alpha 1 chain)
- SH3PXD2B (SH3 and PX domains 2B)
- SFRP1 (secreted frizzled related protein 1)
- CACNA2D1 (calcium voltage-gated channel auxiliary subunit alpha2delta 1)
- DST (dystonin)
- TNS2 (tensin 2)
- PARVA (parvin alpha)
- SDC3 (syndecan 3)
- KIRREL1 (kirre like nephrin family adhesion molecule 1)
- TIMP3 (TIMP metallopeptidase inhibitor 3)
- TEAD1 (TEA domain transcription factor 1)
- CHST3 (carbohydrate sulfotransferase 3)
- COL16A1 (collagen type XVI alpha 1 chain)
- PLPP3 (phospholipid phosphatase 3)
- NES (nestin)
- PRRG1 (proline rich and Gla domain 1)
- RND3 (Rho family GTPase 3)
- DPYSL3 (dihydropyrimidinase like 3)
- MPDZ (multiple PDZ domain crumbs cell polarity complex component)
- STARD13 (StAR related lipid transfer domain containing 13)
- LAMA4 (laminin subunit alpha 4)
- PRRX1 (paired related homeobox 1)

Gene list: Waardenburg syndrome type 2 ORPHA:895
